Organism: Homo sapiens
Source: Enrichr library Rare Diseases AutoRIF ARCHS4 Predictions
Set type: genes associated with a disease
Resource: https://amp.pharm.mssm.edu/geneshot/

Genes (200):
ABL1, ACTN1, ACTN4, ADAMTS1, ADAMTS7, ADGRA2, ADGRL2, AFAP1, AFF4, AMOTL1, AMOTL2, ANKRD52, APP, ARHGAP23, ARHGAP35, ARHGEF12, ARHGEF17, ATN1, ATP2B4, BCAR1, BMP1, BMPR2, CALD1, CALU, CAVIN1,
CCN1, CCND1, CD151, CD248, CD276, CD81, CDC42BPB, CDH11, CHPF, CHST3, CKAP4, CLIC4, CLMP, CNOT12, COL12A1, COL16A1, COL18A1, COL1A1, COL4A2, COL5A1, COL5A2, COL6A1, COL6A2, COL6A3, CRIM1,
CSNK1E, CTIF, CTNNA1, DAB2IP, DAG1, DBN1, DCHS1, DKK3, DOCK1, DYNC1H1, ECE1, EFEMP2, EHD2, EMILIN1, EPAS1, EPHA2, EPHB4, EVC, EXT1, EXTL3, FAM168B, FBN1, FERMT2, FGFR1, FKBP10,
FKBP9, FLNA, FN1, FRMD6, FSCN1, FSTL1, FZD7, GAS6, GNB1, GPC1, GPR107, GPSM1, HDLBP, HEG1, HERC2, IGFBP4, IRS1, ITGB1, ITGB5, JCAD, KANK2, KIRREL1, LAMA4, LAMB1, LAMB2,
LAMC1, LLGL1, LOXL1, LOXL2, LRP1, LTBP1, LTBP2, MAP4, MARVELD1, MEGF8, MFGE8, MPRIP, MRC2, MRGPRF, MTCL2, MXRA7, MXRA8, MYH10, MYL9, MYO1B, MYO1C, MYOF, NAV2, NCKAP1, NCOR2,
NDST1, NFATC4, NFE2L1, NIBAN2, NID1, NID2, NLGN2, NOTCH3, NXN, PARVA, PCOLCE, PDGFRB, PHLDB1, PIP5K1C, PLEKHG5, PLOD1, PLXNA1, POFUT2, PRRC2B, PTK7, PTMS, PTPN14, PTPN21, PTPRK, PTPRM,
PTPRS, PXDN, RAB11FIP5, RAI14, RHBDF1, RRBP1, SASH1, SCARF2, SCRN1, SDC3, SEC61A1, SELENON, SEPTIN10, SERPINH1, SH3BP4, SH3PXD2A, SH3PXD2B, SHC1, SKI, SLC12A4, SNX33, SPARC, SPTAN1, SPTBN1, SYDE1,
TAGLN, TANC1, TBC1D16, TEAD1, TEAD2, TEAD3, THBS1, THY1, TIMP2, TJP1, TMEM184B, TPM4, TRAM2, TRIO, TRIOBP, TSPAN9, TTYH3, VASN, VCL, WIZ, WNT5B, WWC2, YAP1, ZC3H7B, ZCCHC24

Gene list: Lung agenesis
